decreased length of forelimb
Xenopus tropicalis, Xenbase phenotype annotations

Decreased length or shortening of the forelimb.

Identifier: XPO:0103567
Synonyms: short forelimb

Genes whose perturbation gives this phenotype (3):
- ift80 (intraflagellar transport 80): CRISPR PMID:34548398
- ift172 (intraflagellar transport 172): CRISPR PMID:34548398
- ift70a (intraflagellar transport 70a): CRISPR PMID:34548398
